auditory receptor cell development (GO:0060117)
Homo sapiens, miEAA, GO Annotations indirect mature

microRNAs (14):
- hsa-miR-106b-5p
- hsa-miR-17-5p
- hsa-miR-19b-3p
- hsa-miR-20a-5p
- hsa-miR-20b-5p
- hsa-miR-25-3p
- hsa-miR-30a-5p
- hsa-miR-30b-5p
- hsa-miR-30c-5p
- hsa-miR-30d-5p
- hsa-miR-30e-5p
- hsa-miR-34a-5p
- hsa-miR-519d-3p
- hsa-miR-93-5p
